# regulation of monocyte differentiation

Organism: Homo sapiens
Source: Harmonizome dataset GO Biological Process Annotations 2025
Set type: biological process
Association: gene-biological process associations from curated gene annotations
Measurement: association by literature curation

Any process that modulates the frequency, rate or extent of monocyte differentiation. (Gene Ontology, GO_0045655)

Genes (16):
- CD4 (CD4 molecule)
- ACIN1 (apoptotic chromatin condensation inducer 1)
- ZFP36L1 (ZFP36 like 1 zinc finger CCCH-type)
- IRF7 (interferon regulatory factor 7)
- HLA-DRB1 (major histocompatibility complex, class II, DR beta 1)
- FES (FES proto-oncogene, tyrosine kinase)
- HOXA7 (homeobox A7)
- MYC (MYC proto-oncogene, bHLH transcription factor)
- CTNNBIP1 (catenin beta interacting protein 1)
- CSF1 (colony stimulating factor 1)
- CD74 (CD74 molecule)
- IL34 (interleukin 34)
- CDK6 (cyclin dependent kinase 6)
- FOXP1 (forkhead box P1)
- DCSTAMP (dendrocyte expressed seven transmembrane protein)
- APCS (amyloid P component, serum)

Link: http://amigo.geneontology.org/amigo/term/GO:0045655
